Organism: Homo sapiens
Source: Harmonizome dataset MiRTarBase microRNA Targets
Set type: microRNA
Association: target gene-microRNA associations from low-throughput or high-throughput microRNA targeting studies
Measurement: association by data aggregation

Genes (21):
STIP1, LYST, AURKA, E2F6, SMN2, SEMA3D, KMT2A, PTK2, DCTN5, AK2, SNRPB2, PRAP1, NAGPA, MCL1, CPSF2, NUFIP2, TAPT1, LSM14B, TUT1, CDK12, CCDC8

Gene list: hsa-miR-193a-3p
Link: http://mirtarbase.mbc.nctu.edu.tw/php/detail.php?mirtid=MIRT006394
